Curated Gene Ontology annotations of one organism
Evidence codes: ISS sequence or structural similarity

host cell cytoplasm (cellular component, GO:0030430)
- PA (Protein PA-X): located in, ISS

host cell nucleus (cellular component, GO:0042025)
- PA: located in, ISS

Organism: Influenza A virus (A/Ck/HK/31.2/2002(H5N1))
